Organism: Danio rerio
Source: Gene Ontology annotations
Aspect: cellular component
Evidence codes: IBA biological aspect of ancestor; IEA electronic annotation

Genes annotated directly (1):
- baz1b (bromodomain adjacent to zinc finger domain, 1B): part of, IEA; IBA

GO term: WICH complex
An ISWI complex that contains an ATPase subunit of the ISWI family (specifically SNF2H in mammals, which contain two ISWI homologs) and WSTF (Williams Syndrome Transcription Factor). WICH plays roles in regulation of RNAP I and III transcription and in DNA replication and repair.
Identifier: GO:0090535
Parent terms: is a ISWI-type complex
